Organism: Homo sapiens
Source: Harmonizome dataset Pathway Commons Protein-Protein Interactions
Set type: interacting protein
Association: protein-protein associations from low-throughput or high-throughput protein-protein interaction data
Measurement: association by data aggregation

Genes (56):
APAF1 APP CASP1 CASP10 CASP14 CASP3 CASP8 CCDC59 CDK2 COPE CTNNBIP1 DCTN1 DNAAF5 DSP EIF2S3 ELF4 GCN1 GSN HACD3 HIGD1A IL18 IL1B IL37 LSM10 MDN1
MSH6 MTHFD1L MYCBPAP MYH9 NOD1 NOD2 NUP93 PLA2G4A PSEN1 PSMB1 PSMD6 SERPINB9 SLC25A1 SLC25A22 SMC1A SMC2 SMC3 SMC4 SNRNP200 SNRPA1 SRPRB SSR4 TMEM147 TRAF6 UBXN1
UFL1 UMPS USP9X VDAC1 VDAC3 XIAP

Set: CASP4
caspase 4, apoptosis-related cysteine peptidase. This gene encodes a protein that is a member of the cysteine-aspartic acid protease (caspase) family. Sequential activation of caspases plays a central role in the execution-phase of cell apoptosis. Caspases exist as inactive proenzymes composed of a prodomain and a large and small protease subunit. Activation of caspases requires proteolytic processing at conserved internal aspartic residues to generate a heterodimeric enzyme consisting of the large and small subunits. This caspase is able to cleave and activate its own precursor protein, as well as caspase 1 precursor. When overexpressed, this gene induces cell apoptosis. Alternative splicing results in transcript variants encoding distinct isoforms. [provided by RefSeq, Jul 2008] (NCBI Entrez Gene Database, 837)
Link: http://www.ncbi.nlm.nih.gov/gene/837
